Organism: Danio rerio
Source: Alliance of Genome Resources disease annotations
Evidence codes: IEA electronic annotation

Associated genes (101):
- ace (angiotensin I converting enzyme (peptidyl-dipeptidase A) 1): marker via orthology, IEA based on ACE (Hsa)
- ace2 (angiotensin converting enzyme 2): marker via orthology, IEA based on ACE2 (Hsa)
- adam8a (ADAM metallopeptidase domain 8a): marker via orthology, IEA based on ADAM8 (Hsa)
- adam8b (ADAM metallopeptidase domain 8b): marker via orthology, IEA based on ADAM8 (Hsa)
- adam9a (ADAM metallopeptidase domain 9a): marker via orthology, IEA based on ADAM9 (Hsa)
- adam9b (ADAM metallopeptidase domain 9b): marker via orthology, IEA based on ADAM9 (Hsa)
- agr2 (anterior gradient 2): marker via orthology, IEA based on AGR2 (Hsa)
- anxa2a (annexin A2a): marker via orthology, IEA based on ANXA2 (Hsa)
- anxa2b (annexin A2b): marker via orthology, IEA based on ANXA2 (Hsa)
- anxa5a (annexin A5a): marker via orthology, IEA based on ANXA5 (Hsa)
- anxa5b (annexin A5b): marker via orthology, IEA based on ANXA5 (Hsa)
- apoc1 (apolipoprotein C1): marker via orthology, IEA based on APOC1 (Hsa)
- bmi1a (BMI1 proto-oncogene, polycomb ring finger a): marker via orthology, IEA based on BMI1 (Hsa)
- bmi1b (BMI1 proto-oncogene, polycomb ring finger b): marker via orthology, IEA based on BMI1 (Hsa)
- calr (calreticulin): marker via orthology, IEA based on CALR (Hsa)
- calr3a (calreticulin 3a): marker via orthology, IEA based on CALR (Hsa)
- cbx7a (chromobox 7a): marker via orthology, IEA based on CBX7 (Hsa)
- cbx7b (chromobox 7b): marker via orthology, IEA based on CBX7 (Hsa)
- cckar (cholecystokinin A receptor): marker via orthology, IEA based on CCKAR (Hsa)
- cckbra (cholecystokinin B receptor a): marker via orthology, IEA based on CCKBR (Hsa)
- cckbrb (cholecystokinin B receptor b): marker via orthology, IEA based on CCKBR (Hsa)
- ccnd1 (cyclin D1): marker via orthology, IEA based on CCND1 (Hsa)
- cd40 (CD40 molecule, TNF receptor superfamily member 5): implicated via orthology, IEA based on CD40 (Hsa)
- cdk6 (cyclin dependent kinase 6): implicated via orthology, IEA based on CDK6 (Hsa)
- cdkn1a (cyclin dependent kinase inhibitor 1A): marker via orthology, IEA based on CDKN1A (Hsa)
- cldn28 (claudin 28): marker via orthology, IEA based on CLDN4 (Hsa)
- cldn29 (claudin 29): marker via orthology, IEA based on CLDN4 (Hsa)
- cldn30 (claudin 30): marker via orthology, IEA based on CLDN4 (Hsa)
- cldna (claudin a): marker via orthology, IEA based on CLDN4 (Hsa)
- cldnb (claudin b): marker via orthology, IEA based on CLDN4 (Hsa)
- cldnd (claudin d): marker via orthology, IEA based on CLDN4 (Hsa)
- cldne (claudin e): marker via orthology, IEA based on CLDN4 (Hsa)
- cldng (claudin g): marker via orthology, IEA based on CLDN4 (Hsa)
- dnmt1 (DNA methyltransferase 1): marker via orthology, IEA based on DNMT1 (Hsa)
- dnmt3ba (DNA methyltransferase 3 beta, duplicate a): marker via orthology, IEA based on DNMT3B (Hsa)
- dnmt3bb.1 (DNA methyltransferase 3 beta, tandem duplicate b.1): marker via orthology, IEA based on DNMT3B (Hsa)
- dnmt3bb.2 (DNA methyltransferase 3 beta, tandem duplicate b.2): marker via orthology, IEA based on DNMT3B (Hsa)
- dnmt3bb.3 (DNA methyltransferase beta, tandem duplicate b.3): marker via orthology, IEA based on DNMT3B (Hsa)
- egf (epidermal growth factor): marker via orthology, IEA based on EGF (Hsa)
- faslg (Fas ligand (TNF superfamily, member 6)): marker via orthology, IEA based on FASLG (Hsa)
- fgf2 (fibroblast growth factor 2): marker via orthology, IEA based on FGF2 (Hsa)
- fscn1a (fascin actin-bundling protein 1a): marker via orthology, IEA based on FSCN1 (Hsa)
- fscn1b (fascin actin-bundling protein 1b): marker via orthology, IEA based on FSCN1 (Hsa)
- gstp1.1 (glutathione S-transferase pi 1.1): marker via orthology, IEA based on GSTP1 (Hsa) | implicated via orthology, IEA based on GSTP1 (Hsa)
- gstp1.2 (glutathione S-transferase pi 1.2): marker via orthology, IEA based on GSTP1 (Hsa) | implicated via orthology, IEA based on GSTP1 (Hsa)
- hdac1 (histone deacetylase 1): marker via orthology, IEA based on HDAC1 (Hsa)
- heatr1 (HEAT repeat containing 1): implicated via orthology, IEA based on HEATR1 (Hsa)
- igf1ra (insulin like growth factor 1a receptor): marker via orthology, IEA based on IGF1R (Hsa)
- igf1rb (insulin like growth factor 1b receptor): marker via orthology, IEA based on IGF1R (Hsa)
- il4 (interleukin 4): implicated via orthology, IEA based on IL4 (Hsa)
- il4r.1 (interleukin 4 receptor, tandem duplicate 1): marker via orthology, IEA based on IL4R (Hsa)
- ins (preproinsulin): marker via orthology, IEA based on INS (Hsa)
- insb (preproinsulin b): marker via orthology, IEA based on INS (Hsa)
- kdm2ba (lysine demethylase 2B a): marker via orthology, IEA based on KDM2B (Hsa)
- kdm2bb (lysine demethylase 2B b): marker via orthology, IEA based on KDM2B (Hsa)
- krt5 (keratin 5): marker via orthology, IEA based on KRT7 (Hsa)
- krt8 (keratin 8): marker via orthology, IEA based on KRT7 (Hsa)
- l1cama (L1 cell adhesion molecule, paralog a): marker via orthology, IEA based on L1CAM (Hsa)
- l1camb (L1 cell adhesion molecule, paralog b): marker via orthology, IEA based on L1CAM (Hsa)
- mapk3 (mitogen-activated protein kinase 3): implicated via orthology, IEA based on MAPK3 (Hsa)
- mcm7 (minichromosome maintenance complex component 7): marker via orthology, IEA based on MCM7 (Hsa)
- mdm2 (MDM2 proto-oncogene): marker via orthology, IEA based on MDM2 (Hsa) | implicated via orthology, IEA based on MDM2 (Hsa)
- men1 (multiple endocrine neoplasia I): marker via orthology, IEA based on MEN1 (Hsa)
- met (MET proto-oncogene, receptor tyrosine kinase): marker via orthology, IEA based on MET (Hsa)
- mgmt (O-6-methylguanine-DNA methyltransferase): implicated via orthology, IEA based on MGMT (Hsa) | marker via orthology, IEA based on MGMT (Hsa)
- mmp2 (matrix metallopeptidase 2): marker via orthology, IEA based on MMP2 (Hsa)
- mmp9 (matrix metallopeptidase 9): marker via orthology, IEA based on MMP9 (Hsa)
- mslna (mesothelin a): marker via orthology, IEA based on MSLN (Hsa) | implicated via orthology, IEA based on MSLN (Hsa)
- mslnb (mesothelin b): implicated via orthology, IEA based on MSLN (Hsa) | marker via orthology, IEA based on MSLN (Hsa)
- muc5d (mucin 5d): marker via orthology, IEA based on MUC5AC (Hsa); IEA based on MUC5AC (Hsa), MUC5B (Hsa)
- nme2b.1 (NME/NM23 nucleoside diphosphate kinase 2b, tandem duplicate 1): marker via orthology, IEA based on NME1 (Hsa)
- ntrk3a (neurotrophic tyrosine kinase, receptor, type 3a): marker via orthology, IEA based on NTRK3 (Hsa)
- ntrk3b (neurotrophic tyrosine kinase, receptor, type 3b): marker via orthology, IEA based on NTRK3 (Hsa)
- palld (palladin, cytoskeletal associated protein): marker via orthology, IEA based on PALLD (Hsa)
- pax6a (paired box 6a): marker via orthology, IEA based on PAX6 (Hsa)
- pax6b (paired box 6b): marker via orthology, IEA based on PAX6 (Hsa)
- pms1 (PMS1 homolog 1, mismatch repair system component): implicated via orthology, IEA based on PMS1 (Hsa)
- pparg (peroxisome proliferator-activated receptor gamma): marker via orthology, IEA based on PPARG (Hsa)
- rnf2 (ring finger protein 2): marker via orthology, IEA based on RNF2 (Hsa)
- rxraa (retinoid X receptor, alpha a): marker via orthology, IEA based on RXRA (Hsa)
- rxrab (retinoid x receptor, alpha b): marker via orthology, IEA based on RXRA (Hsa)
- serpina1 (serpin peptidase inhibitor, clade A (alpha-1 antiproteinase, antitrypsin), member 1): marker via orthology, IEA based on SERPINA1 (Hsa)
- serpina1l (serine (or cysteine) proteinase inhibitor, clade A (alpha-1 antiproteinase, antitrypsin), member 1, like): marker via orthology, IEA based on SERPINA1 (Hsa)
- si:ch211-196f2.3 (si:ch211-196f2.3): marker via orthology, IEA based on MUC3A (Hsa)
- smad4a (SMAD family member 4a): marker via orthology, IEA based on SMAD4 (Hsa)
- smad4b (SMAD family member 4b): marker via orthology, IEA based on SMAD4 (Hsa)
- smo (smoothened, frizzled class receptor): implicated via orthology, IEA based on SMO (Hsa)
- tgfb1a (transforming growth factor, beta 1a): marker via orthology, IEA based on TGFB1 (Hsa)
- tgfb1b (transforming growth factor, beta 1b): marker via orthology, IEA based on TGFB1 (Hsa)
- tgfbr2a (transforming growth factor beta receptor 2a): marker via orthology, IEA based on TGFBR2 (Hsa)
- tgfbr2b (transforming growth factor beta receptor 2b): marker via orthology, IEA based on TGFBR2 (Hsa)
- thbs1a (thrombospondin 1a): implicated via orthology, IEA based on THBS1 (Hsa) | marker via orthology, IEA based on THBS1 (Hsa)
- thbs1b (thrombospondin 1b): marker via orthology, IEA based on THBS1 (Hsa) | implicated via orthology, IEA based on THBS1 (Hsa)
- tmprss3a (transmembrane serine protease 3a): marker via orthology, IEA based on TMPRSS3 (Hsa)
- tmprss3b (transmembrane serine protease 3b): marker via orthology, IEA based on TMPRSS3 (Hsa)
- tsc2 (TSC complex subunit 2): marker via orthology, IEA based on TSC2 (Hsa)
- tymp (thymidine phosphorylase): marker via orthology, IEA based on TYMP (Hsa)
- vhl (von Hippel-Lindau tumor suppressor): implicated via orthology, IEA based on VHL (Hsa)
- vhll (von Hippel-Lindau tumor suppressor like): implicated via orthology, IEA based on VHL (Hsa)
- zgc:113828 (zgc:113828): marker via orthology, IEA based on SERPINA1 (Hsa)
- zgc:158846 (zgc:158846): marker via orthology, IEA based on KRT7 (Hsa)

Further genes annotated to more specific terms (44):
- akr7a3 (aldo-keto reductase family 7, member A3 (aflatoxin aldehyde reductase))
- ccne1 (cyclin E1)
- ccne2 (cyclin E2)
- cd59a (CD59 molecule (CD59 blood group) a)
- cd59b (CD59 molecule (CD59 blood group) b)
- cdk4 (cyclin dependent kinase 4)
- cfhl5 (complement factor H like 5)
- e2f1 (E2F transcription factor 1)
- eif5a (eukaryotic translation initiation factor 5A)
- eif5a2 (eukaryotic translation initiation factor 5A2)
- foxm1 (forkhead box M1)
- fubp1 (far upstream element binding protein 1)
- glipr2 (GLI pathogenesis related 2)
- glipr2l (GLI pathogenesis-related 2, like)
- got1 (glutamic-oxaloacetic transaminase 1, soluble)
- hrasa (HRas proto-oncogene, GTPase a)
- hrasb (HRas proto-oncogene, GTPase b)
- hspa8 (heat shock protein 8)
- ly97.2 (lymphocyte antigen 97, tandem duplicate 2)
- nras (NRAS proto-oncogene, GTPase)
- pik3cg (phosphatidylinositol-4,5-bisphosphate 3-kinase, catalytic subunit gamma)
- pik3r2 (phosphoinositide-3-kinase, regulatory subunit 2 (beta))
- pld1a (phospholipase D1a)
- pld1b (phospholipase D1b)
- ptprb (protein tyrosine phosphatase receptor type b)
- ptprbl (protein tyrosine phosphatase receptor type B, like)
- ptprma (protein tyrosine phosphatase receptor type Ma)
- ptprmb (protein tyrosine phosphatase receptor type Mb)
- rac1a (Rac family small GTPase 1a)
- rac1b (Rac family small GTPase 1b)
- ralaa (RAS like proto-oncogene Aa)
- ralab (RAS like proto-oncogene Ab)
- smad10a (SMAD family member 10a)
- smad10b (SMAD family member 10b)
- smad2 (SMAD family member 2)
- tgfb2 (transforming growth factor, beta 2)
- tgfb3 (transforming growth factor, beta 3)
- tgfbr1a (transforming growth factor, beta receptor 1 a)
- tgfbr1b (transforming growth factor, beta receptor 1 b)
- tp53 (tumor protein p53)
- tp63 (tumor protein p63)
- tp73 (tumor protein p73)
- vegfd (vascular endothelial growth factor D)
- zgc:55558 (zgc:55558)

Disease: pancreatic ductal carcinoma
A pancreatic carcinoma located in the pancreatic duct.
Identifier: DOID:3587
Synonyms: ductal carcinoma of the pancreas; duct cell carcinoma of the pancreas; malignant neoplasm of duct of Wirsung; Pancreas Duct-Cell Carcinoma; Pancreas Duct-Cell Carcinomas; pancreatic ductal carcinomas
Parent terms: is a pancreatic carcinoma; is a Ductal Carcinoma
Child terms with annotated genes: pancreatic ductal adenocarcinoma (52)
